Organism: Mus musculus
Source: miEAA, miRTarBase mature

microRNAs (4):
mmu-miR-34b-5p, mmu-miR-362-5p, mmu-miR-136-5p, mmu-miR-451a

microRNA set: Gdap1
